oxidoreductase activity, acting on paired donors, with oxidation of a pair of donors resulting in the reduction of molecular oxygen to two molecules of water
Gallus gallus, Gene Ontology annotations

Catalysis of an oxidation-reduction (redox) reaction in which hydrogen or electrons are transferred from each of two donors, and molecular oxygen is reduced to two molecules of water.

Identifier: GO:0016717
Parent terms: is a oxidoreductase activity, acting on paired donors, with incorporation or reduction of molecular oxygen
Child terms with annotated genes: acyl-CoA desaturase activity (2); sphingolipid delta-4 desaturase activity (2); plasmanylethanolamine desaturase activity (1); sterol desaturase activity (1)
Aspect: molecular function
Evidence codes: IBA biological aspect of ancestor; IEA electronic annotation

Genes annotated directly (2):
- SCD5 (stearoyl-CoA desaturase 5): enables, IEA
- SCD (stearoyl-CoA desaturase): enables, IEA

Genes annotated directly: enables, IBA (4):
- FADS6 (fatty acid desaturase 6)
- FADS1 (fatty acid desaturase 1)
- LOC423119 (fatty acid desaturase 1-like)
- LOC428851 (fatty acid desaturase 1-like)

Further genes annotated to more specific terms (4):
DEGS1, SC5D, DEGS2, PEDS1
